positive regulation of mitochondrial calcium ion concentration
Caenorhabditis elegans, Gene Ontology annotations

Any process that increases the concentration of calcium ions in mitochondria.

Identifier: GO:0051561
Synonyms: elevation of calcium ion concentration in mitochondria; elevation of calcium ion concentration in mitochondrion; elevation of mitochondrial calcium ion concentration; mitochondrial calcium ion concentration elevation
Parent terms: is a mitochondrial calcium ion homeostasis
Aspect: biological process
Evidence codes: ISS sequence or structural similarity

Genes annotated directly (1):
- micu-1 (Calcium uptake protein 1 homolog, mitochondrial): involved in, ISS
